GO term: thioether S-methyltransferase activity
Species: Rattus norvegicus
Database: Gene Ontology annotations
Description: Catalysis of the reaction: S-adenosyl-L-methionine(1+) + dimethyl sulfide = S-adenosyl-L-homocysteine + trimethylsulfonium.
Identifier: GO:0004790
Parent terms: is a S-methyltransferase activity; is a S-adenosylmethionine-dependent methyltransferase activity
Aspect: molecular function
Evidence codes: IBA biological aspect of ancestor; IEA electronic annotation; ISO sequence orthology

Genes annotated directly (1):
- Inmt (indolethylamine N-methyltransferase): enables, IBA; IEA; ISO
